Organism: Bos taurus
Source: Gene Ontology annotations
Aspect: biological process
Evidence codes: IEA electronic annotation

Genes annotated directly (3):
- CTNNBIP1 (catenin beta interacting protein 1): involved in, IEA
- MYC (MYC proto-oncogene, bHLH transcription factor): involved in, IEA
- ZNF451 (zinc finger protein 451): involved in, IEA

Further genes annotated to more specific terms (1):
- HMGB1 (high mobility group box 1)

GO term: negative regulation of transcription initiation by RNA polymerase II
Any process that decreases the rate, frequency or extent of a process involved in starting transcription from an RNA polymerase II promoter.
Identifier: GO:0060633
Synonyms: negative regulation of transcription initiation from RNA polymerase II promoter
Parent terms: is a negative regulation of transcription by RNA polymerase II; is a regulation of transcription initiation by RNA polymerase II; is a negative regulation of DNA-templated transcription initiation
Regulates: negatively regulates transcription initiation at RNA polymerase II promoter
Child terms with annotated genes: negative regulation of RNA polymerase II transcription preinitiation complex assembly (1)
